Regulation of Mitochondrial Translation (GO:0070129)
Homo sapiens, Enrichr library GO Biological Process 2026

Set type: genes annotated to a Gene Ontology biological process
Resource: http://www.geneontology.org/

Genes (21):
- RMND1 (required for meiotic nuclear division 1 homolog)
- C1QBP (complement C1q binding protein)
- MTG2 (mitochondrial ribosome associated GTPase 2)
- TRUB2 (TruB pseudouridine synthase family member 2)
- TACO1 (translational activator of cytochrome c oxidase I)
- UQCC2 (ubiquinol-cytochrome c reductase complex assembly factor 2)
- MPV17L2 (MPV17 mitochondrial inner membrane protein like 2)
- RPUSD3 (RNA pseudouridine synthase D3)
- MIEF1 (mitochondrial elongation factor 1)
- LRPPRC (leucine rich pentatricopeptide repeat containing)
- DDX3X (DEAD-box helicase 3 X-linked)
- METTL8 (methyltransferase 8, tRNA N3-cytidine)
- MTG1 (mitochondrial ribosome associated GTPase 1)
- ALKBH1 (alkB homolog 1, histone H2A dioxygenase)
- SHMT2 (serine hydroxymethyltransferase 2)
- FASTKD3 (FASTK mitochondrial RNA regulator 3)
- NGRN (neugrin, neurite outgrowth associated)
- COA3 (cytochrome c oxidase assembly factor 3)
- MALSU1 (mitochondrial assembly of ribosomal large subunit 1)
- RPUSD4 (RNA pseudouridine synthase D4)
- NSUN3 (NOP2/Sun RNA methyltransferase 3)
